# TSSK2

Organism: Homo sapiens
Source: Harmonizome dataset Pathway Commons Protein-Protein Interactions
Set type: interacting protein
Association: protein-protein associations from low-throughput or high-throughput protein-protein interaction data
Measurement: association by data aggregation

testis-specific serine kinase 2. TSSK2 belongs to a family of serine/threonine kinases highly expressed in testis (Hao et al., 2004 [PubMed 15044604]).[supplied by OMIM, Mar 2008] (NCBI Entrez Gene Database, 23617)

Genes (10):
- SRRT (serrate, RNA effector molecule)
- TSKS (testis specific serine kinase substrate)
- ZC3H15 (zinc finger CCCH-type containing 15)
- PKM (pyruvate kinase M1/2)
- APP (amyloid beta precursor protein)
- TFG (trafficking from ER to golgi regulator)
- HSP90AB1 (heat shock protein 90 alpha family class B member 1)
- SIPA1L1 (signal induced proliferation associated 1 like 1)
- HSP90AA1 (heat shock protein 90 alpha family class A member 1)
- SKIC2 (SKI2 subunit of superkiller complex)

Link: http://www.ncbi.nlm.nih.gov/gene/23617
